Organism: Sus scrofa
Source: Gene Ontology annotations
Aspect: biological process
Evidence codes: IBA biological aspect of ancestor; IEA electronic annotation

Genes annotated directly (5):
- GJA5 (gap junction protein alpha 5): involved in, IEA
- SCN10A (sodium voltage-gated channel alpha subunit 10): involved in, IBA; IEA
- SCN2B (sodium voltage-gated channel beta subunit 2): involved in, IEA
- SCN3B (sodium voltage-gated channel beta subunit 3): involved in, IEA
- SCN5A (sodium voltage-gated channel alpha subunit 5): involved in, IBA

GO term: regulation of atrial cardiac muscle cell membrane depolarization
Any process that modulates the establishment or extent of a membrane potential in the depolarizing direction away from the resting potential in an atrial cardiomyocyte.
Identifier: GO:0060371
Synonyms: regulation of atrial cardiac muscle cell depolarization; regulation of atrial cardiomyocyte membrane depolarization
Parent terms: is a regulation of membrane depolarization
